Organism: Homo sapiens
Source: miEAA, NPInter mature

microRNAs (17):
hsa-miR-1185-5p, hsa-miR-136-3p, hsa-miR-138-2-3p, hsa-miR-15b-3p, hsa-miR-30a-3p, hsa-miR-30b-3p, hsa-miR-30c-1-3p, hsa-miR-30d-3p, hsa-miR-30e-3p, hsa-miR-3119, hsa-miR-452-3p, hsa-miR-508-3p, hsa-miR-548c-3p, hsa-miR-579-3p, hsa-miR-615-3p, hsa-miR-671-3p, hsa-miR-9-3p

microRNA set: ALDH2
